Alstrom syndrome
Homo sapiens, Rat Genome Database disease ontology annotations

A syndrome that is characterized by multiorgan dysfunction. The key features are childhood obesity, blindness due to congenital retinal dystrophy, and sensorineural hearing loss with autosomal recessive inheritance and has material basis in mutations in the ALMS1 gene.

Identifier: DOID:0050473
Synonyms: ALMS; ALSS; Alstrom's syndrome; Alstrom Hallgren syndrome; Alstroms syndrome
Parent terms: is a autosomal recessive disease; is a ciliopathy; is a retinitis pigmentosa; is a syndrome; is a motor peripheral neuropathy
Evidence codes: EXP inferred from experiment; IAGP association of genotype and phenotype; ISO sequence orthology; ISS sequence or structural similarity

Genes annotated directly (3):
- ALMS1 (ALMS1 centrosome and basal body associated protein): EXP from CTD PMID:22447358; IAGP from ClinVar; IAGP from OMIM; 41 more | susceptibility, IAGP PMID:11941369
- KCNH2 (potassium voltage-gated channel subfamily H member 2): IAGP from ClinVar PMID:25741868
- LOC126806252: IAGP from ClinVar
